Organism: Homo sapiens
Source: ChEA3, literature ChIP-seq library
Content: genes bound by the factor in one published ChIP-seq study

Putative targets (18):
ADAM21, CASQ1, CBR1, CCL4, CSF2RB, HPSE2, HTR1B, IL2RA, ITGA9, LAPTM5, LGALS13, LSM7, MMP27, OR1A1, PTPRE, SELE, TAC3, VEGFA

Experiment (factor, PMID, method, cell type, species): DLX4 19119308 CHIPCHIP HS578T HUMAN
